Pathway: Antipyrine Action Pathway
Species: Homo sapiens
Database: SMPDB, Enrichment Map gene sets
Identifier: SMP0000692

Genes (29):
CYP2E1, PTGES, CYP4F3, CYP4F2, LTA4H, CYP2J2, PRXL2B, GGT1, PLA2G4B, CYP2U1, ALOX5, ALOX12B, ALOX15B, CYP4A11, PTGS2, TBXAS1, CYP2C8, CYP2B6, PTGIS, LTC4S, CBR1, AKR1C3, ALOX12, PTGDS, EPHX2,
CYP4F8, PTGS1, GPX1, ALOX15
